Set: Gastric acid production(Homo sapiens)
Species: Homo sapiens
Database: Harmonizome dataset WikiPathways Pathways 2014
Link: http://www.wikipathways.org/instance/WP2596_r72724
Set type: pathway

Genes (7):
CCK VIP GAST GRP CBLIF MUC6 SCT
